# production of molecular mediator involved in inflammatory response

Organism: Danio rerio
Source: Gene Ontology annotations
Aspect: biological process
Evidence codes: IEA electronic annotation

The synthesis or release of any molecular mediator of the inflammatory response following an inflammatory stimulus, resulting in an increase in its intracellular or extracellular levels.

Genes annotated directly (2):
- il4r.1 (interleukin 4 receptor, tandem duplicate 1): involved in, IEA
- il4r.2 (interleukin 4 receptor, tandem duplicate 2): involved in, IEA

Identifier: GO:0002532
Parent terms: is a multicellular organismal process; part of inflammatory response
